Organism: Homo sapiens
Source: Harmonizome dataset GO Cellular Component Annotations 2023
Set type: cellular component
Association: gene-cellular component associations from curated gene annotations
Measurement: association by literature curation

Genes (9):
- CDKL5 (cyclin dependent kinase like 5)
- DLG4 (discs large MAGUK scaffold protein 4)
- GRIK3 (glutamate ionotropic receptor kainate type subunit 3)
- HIP1R (huntingtin interacting protein 1 related)
- LRRK2 (leucine rich repeat kinase 2)
- MAP2 (microtubule associated protein 2)
- SOD1 (superoxide dismutase 1)
- UHMK1 (U2AF homology motif kinase 1)
- ZC3H14 (zinc finger CCCH-type containing 14)

Set: dendrite cytoplasm
All of the contents of a dendrite, excluding the surrounding plasma membrane. (Gene Ontology, GO_0032839)
Link: http://amigo.geneontology.org/amigo/term/GO:0032839
